negative regulation of long-term synaptic potentiation
Gallus gallus, Gene Ontology annotations

Any process that stops, prevents or reduces the frequency, rate or extent of long-term synaptic potentiation.

Identifier: GO:1900272
Synonyms: down regulation of long-term synaptic potentiation; down-regulation of long-term synaptic potentiation; downregulation of long-term synaptic potentiation
Parent terms: is a negative regulation of biological process; is a regulation of long-term synaptic potentiation
Regulates: negatively regulates long-term synaptic potentiation
Aspect: biological process
Evidence codes: IEA electronic annotation

Genes annotated directly: involved in, IEA (6):
APP FXR1 ABL1 EPHA4 FAM107A C22orf39
